Centrocyte, lymph node
Homo sapiens, Human Reference Atlas ASCT+B tables

Located in: Light Zone
Organ: lymph node
References: Victora GD, Dominguez-Sola D, Holmes AB, Deroubaix S, Dalla-Favera R, Nussenzweig MC. Identification of human germinal center light and dark zone cells and their relationship to human B-cell lymphomas. Blood. 2012 Sep 13;12011:2240-8. https://doi.org/10.1182/blood-2012-03-415380. Epub 2012 Jun 26. Erratum in: Blood. 2015 Sep 3;12610:1262. PMID: 22740445; PMCID: PMC3447782.; https://doi.org/10.1182/blood-2012-03-415380

Gene markers (5):
- BCL6 (BCL6 transcription repressor)
- MS4A1 (membrane spanning 4-domains A1)
- CD19 (CD19 molecule)
- MKI67 (marker of proliferation Ki-67)
- CD83 (CD83 molecule)

Protein markers (10):
BCL2-, BCL6+, CD10+, CD20+, CD21+, CD27+, CD38+, CXCR5+, IgD-, Ki67+
